Organism: Sus scrofa
Source: Gene Ontology annotations
Aspect: cellular component
Evidence codes: IBA biological aspect of ancestor; IEA electronic annotation

Genes annotated directly: part of, IEA (8):
KAT2A, SUPT3H, SUPT7L, TADA2B, TAF12, TAF6, TAF6L, USP22

Genes annotated directly: part of, IEA; IBA (6):
- A0A287A7M6
- A0A8W4FJ90
- ENY2 (ENY2 transcription and export complex 2 subunit)
- K7GKB8
- SGF29
- SUPT20H

Genes annotated directly: part of, IBA; IEA (6):
- ATXN7L3 (ataxin 7 like 3)
- TADA1 (transcriptional adaptor 1)
- TADA3 (transcriptional adaptor 3)
- TAF10 (TATA-box binding protein associated factor 10)
- TAF5L (TATA-box binding protein associated factor 5 like)
- TAF9 (TATA-box binding protein associated factor 9)

GO term: SAGA complex
A SAGA-type histone acetyltransferase complex that deubiquitinates H2A and/or H2B. This complex is organized into several functional submodules: a structural core including the activator binding module and consisting of ADA1 or a homolog, members of the SPT and TAF protein families as well as promotor recruitment factor TRRAP/TRA1, a histone acetyltransferase (HAT) module consisting of GCN5/KAT2A or PCAF/KAT2B, ADA2, ADA3/NGG1, and SGF29 or homologues thereof, a histone deubiquitinase (DUB) module consisting of ATXN7/SGF73, ATXN7L3/SGF11, ENY2/SUS1 and USP22/UBP8 or homologues thereof, and in some taxa a splicing module consisting of SF3B3 and SF3B5 or homologues thereof (not in fungi). In budding yeast also contains Spt8 which distinguishes it from SAGA-like (SLIK) complex (GO:0046695).
Identifier: GO:0000124
Synonyms: Spt-Ada-Gcn5-acetyltransferase complex
Parent terms: is a SAGA-type complex; is a peptidase complex
